Organism: Homo sapiens
Source: miEAA, miRTarBase mature

microRNAs (29):
hsa-miR-3928-3p hsa-miR-5194 hsa-miR-4251 hsa-miR-7160-5p hsa-miR-4768-5p hsa-miR-6846-3p hsa-miR-7704 hsa-miR-3915 hsa-miR-4653-5p hsa-miR-4511 hsa-miR-3191-5p hsa-miR-6809-3p hsa-miR-6734-5p hsa-miR-3184-5p hsa-miR-6770-5p hsa-miR-6859-3p hsa-miR-146a-3p hsa-miR-423-5p hsa-miR-1253 hsa-miR-301a-5p hsa-miR-6761-5p hsa-miR-1914-3p hsa-miR-6833-3p hsa-miR-6738-5p hsa-miR-4329
hsa-miR-301b-5p hsa-miR-3921 hsa-miR-130b-5p hsa-miR-6732-5p

microRNA set: HLA-DOA
